Organism: Homo sapiens
Source: Harmonizome dataset GAD Gene-Disease Associations
Set type: disease
Association: gene-disease associations curated from genetic association studies
Measurement: genetic association by data aggregation from genome-wide association and other genetic association studies

Genes (8):
F13A1 F2 F5 IL1A IL1B IL6 PDE4D PECAM1

Gene list: ischemic stroke
